Set: BL1037 (KDM1)
Species: Homo sapiens
Database: Harmonizome dataset NURSA Protein Complexes
Set type: protein complex
Association: protein-protein complex associations by identification of protein in complex recovered using IP-MS
Measurement: protein complex by immuno-precipitation followed by mass spectrometry

Genes (191):
RADX, HSP90AB1, SEC16A, H2BC10, FASN, EXOSC10, HNRNPD, SNRPD3, HMG20A, IQGAP1, NOLC1, DDX52, POLR1G, TK1, TUBB2A, GAPDH, DYNC1H1, NDRG1, SLU7, TUBA1B, TOP2B, HSPA1L, PHF21A, RPL31, LDHB,
H1-3, RPA1, TRIP13, RPL35, PRDX1, EIF4A3, DKC1, ACTC1, ARHGEF1, RFC2, HMG20B, KDM1A, RCOR3, NHP2, HSPA2, RCOR2, RBMXL1, HSPB1, RPL14, RBM39, RPL8, RUVBL1, RPLP1, EPPK1, HPD,
ACTG1, RREB1, NUMA1, TUBA3E, API5, NOL4L, POLDIP3, RPL27, NOL4, RPLP2, PKM, ZNF217, SMARCA4, CACNA2D2, TCOF1, RPL21, RPS7, HRNR, VIM, TUBA1C, CASP8AP2, CCT8, MATR3, TUBB7P, CTBP1,
EBNA1BP2, DDX21, TRIM28, WDR3, ZMYM3, ACTB, UBR5, GOPC, SMC2, RCOR1, CPS1, PBRM1, WIZ, DDX46, TOP2A, HNRNPK, SEPTIN9, HSPA8, DSP, HSP90AA1, ARFGAP2, HSPA5, CTBP2, SAMD1, HNRNPH2,
GSE1, TPI1, EEF1A2, ALDOA, HNRNPU, LMNA, TARDBP, DNAJA1, TUBB6, NOP2, L3MBTL3, EEF1A1, RPL4, RCN1, DUS3L, PUF60, RPL12, SPTBN1, RPL29, ACTL6A, LYZ, DNM2, DDX39A, TUBB4B, NUCLEOLIN,
MTCL1, PRKDC, DCD, GIGYF2, H2AC8, CCT4, RPL11, HDAC2, RPL7, GTF2I, ALYREF, RUVBL2, HSPA6, SMARCE1, ZMYM2, UBA52, RPL18, MKI67, ZNF687, WDR36, NAT10, RFC4, HSPA1B, NPM1, PCBP1,
TOP1, ANLN, RPLP0, TUBB, PCBP2, RPL6, SYN2, NOP56, HDAC1, RPS3, ZNF516, RPL23A, ZMYND8, RPL13A, RPS27A, RPS8, HNRNPF, MSH6, RPL28, HSPA9, RPL26, HP1BP3, EXOSC8, PGK1, HSPD1,
SFMBT1, EEF2, RPL13, MDC1, H2AC18, RIF1, NPAT, EIF4A2, RFC1, KLHL36, PSMB3, SRP14, RPL7A, HNRNPA1, DDB1, POLR1C
